Gene set: PMC5189935-pmed.1002201.s013.xlsx-HR-HER2- Deletion-4P16 3 ERBB2
Species: Homo sapiens
Database: Enrichr library Rummagene kinases
Study: PMC5189935
Set type: gene sets mined from supplementary tables of open-access papers
Resource: https://rummagene.com/

Genes (153):
USP17L13, SORCS2, TADA2B, FGFRL1, LYAR, FAM53A, NSD2, SH3BP2, SLC34A2, USP17L30, NSG1, USP17L28, WDR1, USP17L19, TMEM129, STK32B, CPZ, CTBP1, TBC1D14, WFS1, TBC1D19, NKX3-2, ASPNAT, LETM1, DHX15,
SLC26A1, MRFAP1L1, LDB2, FGFBP1, BLOC1S4, USP17L4, POLN, CPLX1, OTOP1, USP17L12, CPEB2, QDPR, MAEA, SLIT2, GRK4, HMX1, STX18, USP17L25, JAKMIP1, USP17L5, USP17L21, HGFAC, ADD1, EVC2, HTT,
DEFB131A, SPON2, FAM193A, TRMT44, SLC75A1, LGI2, TMEM128, GAK, USP17L1, ZFYVE28, ADRA2C, FGFR3, SEL1L3, MRFAP1, LCORL, NOP14, SH3TC1, AFAP1, TACC3, PDE6B, USP17L11, USP17L8, USP17L20, SLC2A9, CRMP1,
ZCCHC4, CFAP184, USP17L3, USP17L26, CLRN2, RAB28, ANAPC4, PACRGL, USP17L27, SOD3, SMIM20, PPP2R2C, MSANTD1, USP17L2, SLBP, GRPEL1, PPARGC1A, CCDC149, UVSSA, ACOX3, KIAA0232, MAN2B2, PSAPL1, CCKAR, CYTL1,
MSX1, ABLIM2, FAM184B, CLNK, DEFB131B, LRPAP1, USP17L10, IDUA, RGS12, USP17L22, USP17L24, TMEM175, PROM1, EVC, DGKQ, FBXL5, USP17L17, HTRA3, USP17L6P, PIGG, ZBTB49, BOD1L1, ZNF518B, USP17L18, USP17L29,
SEPSECS, LAP3, RBPJ, NELFA, CD38, BST1, ADGRA3, C1QTNF7, SLC49A3, MED28, HS3ST1, PCGF3, ATP5ME, USP17L7, NCAPG, MXD4, CC2D2A, HAUS3, TAPT1, USP17L15, RNF212, RNF4, KCNIP4, DOK7, PI4K2B,
TNIP2, ZNF880, DRD5
